microRNA set: Specc1l
Species: Mus musculus
Database: miEAA, miRTarBase mature

microRNAs (1):
mmu-miR-9-5p
